Organism: Homo sapiens
Source: Enrichr library BioPlex 2017
Set type: proteins that physically interact with the named protein or belong to its complex
Resource: http://bioplex.hms.harvard.edu/

Genes (33):
ZACN, DPEP1, LRRC8B, GPR161, IPPK, ST3GAL1, EDNRA, TNFRSF1A, S1PR1, LYPD6, SLC22A9, C3AR1, P2RY12, ASGR2, LRFN4, HTR3A, EFNB2, STS, LPAR1, GPR52, FRMD3, SMIM43, GPR21, UXS1, PCDHAC2,
FPR2, TACR1, YIPF3, CLEC2D, VNN2, GRPR, ENTREP3, LYPD3

Set: LMBR1
